negative regulation of fatty acid metabolic process
Homo sapiens, Gene Ontology annotations

Any process that stops, prevents, or reduces the frequency, rate or extent of the chemical reactions and pathways involving fatty acids.

Identifier: GO:0045922
Synonyms: down regulation of fatty acid metabolic process; down-regulation of fatty acid metabolic process; downregulation of fatty acid metabolic process; negative regulation of fatty acid metabolism
Parent terms: is a regulation of fatty acid metabolic process; is a negative regulation of lipid metabolic process; is a negative regulation of small molecule metabolic process
Regulates: negatively regulates fatty acid metabolic process
Child terms with annotated genes: negative regulation of fatty acid biosynthetic process (27); negative regulation of fatty acid oxidation (11)
Aspect: biological process
Evidence codes: IC inferred by curator; IDA direct assay; IMP mutant phenotype; ISS sequence or structural similarity

Genes annotated directly (11):
- UGT1A8 (UDP glucuronosyltransferase family 1 member A8): involved in, IC PMID:19996319; IDA PMID:20610558
- NCOR1 (nuclear receptor corepressor 1): involved in, IMP PMID:19955185
- UGT1A9 (UDP glucuronosyltransferase family 1 member A9): involved in, IDA PMID:20610558
- UGT1A4 (UDP glucuronosyltransferase family 1 member A4): involved in, ISS PMID:20610558
- UGT1A3 (UDP glucuronosyltransferase family 1 member A3): involved in, ISS PMID:20610558
- UGT1A7 (UDP glucuronosyltransferase family 1 member A7): involved in, IDA PMID:20610558
- UGT1A1 (UDP glucuronosyltransferase family 1 member A1): involved in, ISS PMID:20610558
- SLC22A13 (solute carrier family 22 member 13): involved in, IDA (has input SCD) PMID:24769897
- INS (insulin): involved in, IMP PMID:1184755
- UGT1A10 (UDP glucuronosyltransferase family 1 member A10): involved in, ISS PMID:20610558
- UGT1A6 (UDP glucuronosyltransferase family 1 member A6): involved in, ISS PMID:20610558

Further genes annotated to more specific terms (36):
ACACB, ACADL, ACADVL, AKT1, ANGPTL4, APOC1, APOC3, APPL2, BRCA1, CEACAM1, COP1, CYP7A1, DCAF5, DGAT2, ERLIN1, ERLIN2, ETFBKMT, KIF12, KLHL25, MFSD2A, MIR132, MIR185, MIR204, MIR30C1, MIR33A,
MIR342, MIR548P, MIR766, PIBF1, PLIN5, SIRT1, SIRT4, SOX9, TRIB3, UBR4, WDTC1
